GO term: positive regulation of proteasomal ubiquitin-dependent protein catabolic process
Species: Candida dubliniensis CD36
Database: Gene Ontology annotations
Description: Any process that activates or increases the frequency, rate or extent of the breakdown of a protein or peptide by hydrolysis of its peptide bonds, initiated by the covalent attachment of ubiquitin, and mediated by the proteasome.
Identifier: GO:0032436
Synonyms: up regulation of proteasomal ubiquitin-dependent protein catabolic process; up-regulation of proteasomal ubiquitin-dependent protein catabolic process; upregulation of proteasomal ubiquitin-dependent protein catabolic process
Parent terms: is a regulation of proteasomal ubiquitin-dependent protein catabolic process; is a positive regulation of proteasomal protein catabolic process; is a positive regulation of ubiquitin-dependent protein catabolic process
Regulates: positively regulates proteasome-mediated ubiquitin-dependent protein catabolic process
Aspect: biological process
Evidence codes: IEA electronic annotation

Genes annotated directly (3):
- CDC28 (cyclin-dependent serine/threonine-protein kinase): acts upstream of or within, IEA
- OFD1 (oxidative DNA demethylase): acts upstream of or within, IEA
- TOR1 (phosphatidylinositol kinase-related protein kinase): acts upstream of or within, IEA
